Organism: Mus musculus (genes given as human orthologs)
Source: Harmonizome dataset MPO Gene-Phenotype Associations
Set type: phenotype
Association: gene-phenotype associations from phenotyping studies of knockout mice
Measurement: association by various assays depending on phenotype

Genes (36):
- IL17RB (interleukin 17 receptor B)
- VAV1 (vav guanine nucleotide exchange factor 1)
- SH2D1A (SH2 domain containing 1A)
- LCP2 (lymphocyte cytosolic protein 2)
- AIRE (autoimmune regulator)
- RAG2 (recombination activating 2)
- ITK (IL2 inducible T cell kinase)
- PRKCQ (protein kinase C theta)
- NFKB1 (nuclear factor kappa B subunit 1)
- ZNF335 (zinc finger protein 335)
- TBK1 (TANK binding kinase 1)
- CD1D (CD1d molecule)
- TOX (thymocyte selection associated high mobility group box)
- SAP130 (Sin3A associated protein 130)
- LYST (lysosomal trafficking regulator)
- ELF4 (E74 like ETS transcription factor 4)
- GIMAP6 (GTPase, IMAP family member 6)
- BACH2 (BACH transcriptional regulator 2)
- GIMAP1-GIMAP5 (GIMAP1-GIMAP5 readthrough)
- RELB (RELB proto-oncogene, NF-kB subunit)
- ATF2 (activating transcription factor 2)
- KMT2E (lysine methyltransferase 2E (inactive))
- IRF1 (interferon regulatory factor 1)
- CARD11 (caspase recruitment domain family member 11)
- PCSK1 (proprotein convertase subtilisin/kexin type 1)
- TBX21 (T-box transcription factor 21)
- NHEJ1 (non-homologous end joining factor 1)
- CXCL16 (C-X-C motif chemokine ligand 16)
- ID2 (inhibitor of DNA binding 2)
- IL15 (interleukin 15)
- MAP3K14 (mitogen-activated protein kinase kinase kinase 14)
- TMEM127 (transmembrane protein 127)
- TXNIP (thioredoxin interacting protein)
- IL15RA (interleukin 15 receptor subunit alpha)
- ZBTB16 (zinc finger and BTB domain containing 16)
- CD247 (CD247 molecule)

Set: decreased nk t cell number
reduced number of the distinct lineage of T cells expressing natural killer cell markers and having T cell receptors characterized by the usage of a restricted repertoire of variable region gene segments (Mammalian Phenotype Ontology, MP_0008040)
Link: http://www.informatics.jax.org/searches/Phat.cgi?id=MP:0008040
